# GOCC_TERTIARY_GRANULE

Organism: Mus musculus
Source: MSigDB 2026.2.Mm, GO cellular component

tertiary granule

Members (9):
Adam8, Cd177, Lypd10, Lypd11, Slc11a1, Stx7, Stxbp2, Stxbp3, Vamp1

Exact source: GO:0070820
